PMC7902504 F1
Homo sapiens, Enrichr library PFOCR Pathways 2023

Study: PMC7902504
Set type: genes read from a pathway figure of a published paper
Resource: https://pfocr.wikipathways.org/

Genes (14):
AAK1, ABL2, BDNF, CAMK2B, CDK5, DYRK1A, EPHB2, LIMK1, MARCKS, MST1, MTOR, SIK1, TAOK1, TAOK2
